Growth hormone secretagogue receptor 1 (GHSR)
Therapeutic Target Database, successful target

Gene: GHSR
Synonyms: Growth hormone secretagogue receptor; Ghrelin receptor; GHSR; GHS-R; GHRP; GH-releasing peptide receptor
Class: GPCR rhodopsin
Function: Receptor for ghrelin, coupled to G-alpha-11 proteins. Stimulates growth hormone secretion. Binds also other growth hormone releasing peptides (GHRP) (e.g. Met-enkephalin and GHRP-6) as well as non-peptide, low molecular weight secretagogues (e.g. L-692,429, MK-0677, adenosine).

Drugs by highest clinical status
Approved: Ibutamoren (modulator); Macimorelin (agonist); GHRP-2 (agonist)
Phase 3: Anamorelin (stimulator)
Phase 2b: TZP-101 (agonist)
Phase 2: GTP-200 (agonist); RQ-00000005 (agonist); Tabimorelin (modulator); Ibutamoren mesylate
Phase 1/2: Ipamorelin (modulator)
Phase 1: PF-05190457 (modulator); ST-1141 (agonist)
Discontinued in Phase 1/2: CYT-009-GhrQb (antagonist)
Discontinued in Phase 1: LY-444711 (agonist)
Preclinical: AEZS-123 (antagonist); TZP-301 (antagonist); EP-01492 (antagonist)
Terminated: SUN-11031 (agonist)
Investigative: WFwGG-NH2 (inhibitor); [35S]ibutamoren (agonist); SM-130,686 (agonist); JMV3008 (antagonist); RwFwLL-NH2 (inhibitor); AwFwLL-NH2 (inhibitor); WFwLL-NH2 (inhibitor); QwFwLL-NH2 (inhibitor); RPKPfQwFwLL-NH2 (inhibitor); EX-1314 (agonist); NOX-B11 (antagonist); HwFwLL-NH2 (inhibitor); YIL781 (antagonist); DwFwLL-NH2 (inhibitor); GSK1614343 (antagonist); DprwFwLL-NH2 (inhibitor); 4-(3-hexylureido)-N-phenylbenzenesulfonamide (inhibitor); GSK-894281 (agonist); KwFwLL-NH2 (inhibitor); EX-1311 (antagonist); Abbott 14c (antagonist)
